# Mad (Mothers against dpp)

Organism: Drosophila melanogaster
Source: TFLink, small-scale evidence

Targets (18):
- zen (zerknullt): DNase I footprinting,chromatin immunoprecipitation assay,inferred by curator [GTRD,ORegAnno,REDfly]; PMID 20965965, 27924024, 26578589, 11159914
- C15 (C15): electrophoretic mobility shift assay [REDfly]; PMID 20965965, 17092951; electrophoretic mobility shift assay [REDfly]; PMID 20965965, 17092951
- salm (spalt major): electrophoretic mobility shift assay [REDfly]; PMID 20965965, 17855427
- dpp (decapentaplegic): chromatin immunoprecipitation assay,electrophoretic mobility shift assay [GTRD,REDfly]; PMID 20965965, 27924024, 18068697
- Dad (Daughters against dpp): electrophoretic mobility shift assay [REDfly]; PMID 20965965, 20010841, 30476189; electrophoretic mobility shift assay [REDfly]; PMID 20965965, 20010841, 30476189
- brk (brinker): chromatin immunoprecipitation assay,electrophoretic mobility shift assay [GTRD,REDfly]; PMID 20965965, 18506030, 27924024, 17610966; chromatin immunoprecipitation assay,electrophoretic mobility shift assay [GTRD,REDfly]; PMID 20965965, 18506030, 27924024, 17610966
- Ance (Angiotensin converting enzyme): DNase I footprinting,chromatin immunoprecipitation assay,electrophoretic mobility shift assay,inferred by curator [GTRD,ORegAnno,REDfly]; PMID 26578589, 20965965, 15728670, 27924024, 15341741
- hry (hairy): electrophoretic mobility shift assay [REDfly]; PMID 15128656, 20965965
- bam (bag of marbles): chromatin immunoprecipitation assay,inferred by curator [GTRD,ORegAnno]; PMID 26578589, 27924024, 14561403
- Dll (Distal-less): electrophoretic mobility shift assay [REDfly]; PMID 20965965, 18194655
- vg (vestigial): DNase I footprinting,inferred by curator [ORegAnno,REDfly]; PMID 20965965, 26578589, 9230443
- Dr (Drop): electrophoretic mobility shift assay [REDfly]; PMID 20965965, 25210771
- cv-2 (crossveinless 2): chromatin immunoprecipitation assay,electrophoretic mobility shift assay [GTRD,REDfly]; PMID 20965965, 27924024, 30476189; chromatin immunoprecipitation assay,electrophoretic mobility shift assay [GTRD,REDfly]; PMID 20965965, 27924024, 30476189
- twit (target of wit): electrophoretic mobility shift assay [REDfly]; PMID 20965965, 30476189
- rho (rhomboid): electrophoretic mobility shift assay [REDfly]; PMID 20965965, 30476189
- tin (tinman): DNase I footprinting,inferred by curator [ORegAnno,REDfly]; PMID 9694800, 20965965, 26578589
- CG7781 (uncharacterized protein): electrophoretic mobility shift assay [REDfly]; PMID 20965965, 30476189
- pnr (pannier): electrophoretic mobility shift assay [REDfly]; PMID 22513375, 20965965
